Organism: Homo sapiens
Source: ChEA3 tissue library, fibroblast
Content: genes co-expressed with the factor in samples of this tissue

Co-expressed genes (300):
DPPA2, ESRP1, CRIPTO, KLKB1, SEMA6A, CYYR1, RP11-277E18.2, PAK1, RASL11B, TUNAR, NANOG, LIN28B, NLRP7, TMEM125, GLDC, MROH3P, SEPHS1, INPP5F, SCGB2B3P, DUX4L47, MAL2, ZFP42, TRIM24, PPP1R16B, ENTREP1,
F11R, TDRP, CRIP3, NTS, PRKX, ADD2, PRSS45P, JARID2, PIM2, STRBP, NKG7, RP11-168P6.2, KDF1, VASH2, USP44, PDCL2, TRIM71, TUBB2B, EPCAM, AP1M2, IL17RD, LIN28A, CECR2, KDM6A, JPH1,
CKMT1A, CPN1, PDZD4, PAICS, L1TD1, COBL, TC2N, NODAL, AIF1L, SNRPN, PROM1, SALL4, ZNF93, C13orf42, NMRK2, CRABP1, TET1, GLS2, SINHCAF, NKAIN1, IQGAP2, GABRB3, FGFR2, EPHX3, CCDC88C,
RP11-255H23.2, VN1R51P, LCK, WNK3, SLC7A3, PHC1, RP11-510M2.4, FNBP1L, GRID2, ZNF525, JADE1, NASP, CXADR, HMGB3, CLDN7, CHST4, SYT6, NLN, CAMKV, VRTN, TERF1, CALB1, RP11-547M24.1, PRDM14, HLA-DPB2,
RESF1, BNIP3P9, RBPMS2, DENND1C, NANOGP2, HSD17B4, SALL2, PROK2, ACVR2B, CCDC141, FAM169A, UGT3A2, CKMT1B, GDF3, NR6A1, IGF2BP1, CHD7, FAR2P2, KCNQ2, HSP90AB1, HOOK1, POU2F1, PRKCQ, TSTD1, FHDC1,
KDM1A, RP5-1155K23.4, GCNT2, RCC2, PALD1, AQP4, PROKR1, GPR19, C19orf84, UNG, MYCN, CBLC, TAFA4, TEX15, EIF4EBP2, DCP2, TCEAL2, NELL2, P2RY1, PTPN6, LRRN1, KLHL23, RP11-78F17.3, ARID3B, SMARCC1,
BEND4, VWDE, PRKCB, SELENOV, GALNT8, CGNL1, CUX2, ADCY2, EPB41L4B, ZNF204P, USP28, RCOR2, AASS, STK26, MDN1, CACNA1B, CD24, HSPD1, RANP2, PLAAT5, PAIP2B, EPHA1, CORO2A, PALM3, POLR3G,
GRK3, SCG3, VANGL2, PTPRZ1, BNIP3P17, GPRC6A, PLCH1, LRRC8B, SORL1, TTC9, AK4, N4BP3, CCNB1IP1, HSD11B2, RBM47, GABRP, IGSF21, SPINT1, PASK, MYO5C, PLA2G3, GABRQ, PRSS42P, PELI1, CLDN6,
FRAT2, LRBA, DUSP16, RP11-554D14.4, ZNF728, ARHGAP4, RP11-313J2.1, AC018641.7, MAP7, ZNF398, RP5-862P8.2, CCDC172, PHLPP1, CTC-338M12.13, ADGRV1, CLC, RP11-368N21.1, PPP1CC, CBX2, RYR2, SBK1, GRPR, CDH3, PHF21B, CNTNAP2,
PREX2, MUC3A, GNA14, NPM1, PDE7A, ZNF732, ADGRG5, FHIP1A, PRSS8, CALN1, CARMIL2, CCND2, RAB17, SYT2, ZNF462, TESMIN, RAB11FIP4, PPM1H, DGKK, RP11-554D14.2, YBX2, CRYGEP, CDH1, NMU, IGF2BP3,
DHTKD1, PLEKHG4B, AC109631.1, GAL, SCGB3A2, KRTCAP3, GRHL2, PNMA3, AIF1, CNMD, MBTD1, TXLNG, WNK2, GRIK5, KHDC3L, PLBD1, AFDN, TNFRSF8, LRRK1, RP11-520B13.8, C16orf96, SMIM24, HTR7, SMARCA5, TENT5B,
NUDT10, OVOL2, RAB25, AC105402.3, MAD2L2, ZIC3, PLP1, GALNT17, XPO5, GATM, TJP3, ZSCAN10, SET, CARD11, MZT1P2, PSIP1, FZD3, ZNF649, ZNF589, DSG2, RIMS3, TRDN, HLA-DPA3, ACACA, WSCD1

Transcription factor: SOHLH2 (spermatogenesis and oogenesis specific basic helix-loop-helix 2)
